Disease: leprosy
Species: Drosophila melanogaster
Database: Alliance of Genome Resources disease annotations
Description: A primary bacterial infectious disease that results in infection located in superficial peripheral nerves, located in skin, located in mucous membranes of the upper respiratory tract, located in anterior chamber of the eyes, or located in testes, has material basis in Mycobacterium leprae, which is transmitted by aerosol spread from infected nasal secretions to exposed nasal and oral mucosa. The infection has symptom skin lesions, has symptom sensory loss, has symptom motor loss and has symptom eye damage.
Identifier: DOID:1024
Synonyms: Hansen's disease; Hansen disease; Leprosies; TLR1-RELATED CONDITION
Parent terms: is a primary bacterial infectious disease; is a testicular disease; is a eye disease; is a peripheral nervous system disease; is a Mycobacterium Infections; is a upper respiratory tract disease
Evidence codes: IEA electronic annotation

Associated genes (11):
- CG1492 (uncharacterized protein): marker via orthology, IEA based on GGT1 (Hsa)
- CG17636 (uncharacterized protein): marker via orthology, IEA based on GGT1 (Hsa)
- CG4829 (uncharacterized protein): marker via orthology, IEA based on GGT1 (Hsa)
- Cht10 (Chitinase 10): marker via orthology, IEA based on CHIT1 (Hsa)
- Cht11 (Chitinase 11): marker via orthology, IEA based on CHIT1 (Hsa)
- Cht7 (Chitinase 7): marker via orthology, IEA based on CHIT1 (Hsa)
- Cht8 (Chitinase 8): marker via orthology, IEA based on CHIT1 (Hsa)
- Mvl (Malvolio): implicated via orthology, IEA based on SLC11A1 (Hsa)
- Tehao (tehao): implicated via orthology, IEA based on TLR1 (Hsa), TLR2 (Hsa)
- Tl (Toll): implicated via orthology, IEA based on TLR1 (Hsa), TLR2 (Hsa)
- Toll-9 (Toll-9): implicated via orthology, IEA based on TLR1 (Hsa), TLR2 (Hsa)
